PMC10319845-mmc5.xlsx-231 siE siRA siRB down-siRelA Down siRelB Down
Homo sapiens, Enrichr library Rummagene signatures

Study: PMC10319845
Set type: gene sets mined from supplementary tables of open-access papers
Resource: https://rummagene.com/

Labelled down (171):
GNA12, LPCAT1, ERRFI1, CENPK, CLDN4, BUB3, KMT5A, ROR1, ELF4, SRPRA, TSNAX, TMEM158, PTPRF, AP1S2, H2BC13, SCFD2, SRM, TBC1D25, ARHGAP18, STX2, CHSY1, TRIM8, DCPS, NOTCH1, PCGF5,
TMEM250, AMOTL2, DAP, EIF2A, RTN3, CDC42EP3, SLC25A43, TET3, MYO19, KCMF1, MGLL, CSK, ZEB1, TUBB6, MSN, VEGFC, RBFOX2, CNDP2, ACLY, ABHD5, NXN, MAP2K1, ALCAM, CCBE1, DNAJA1,
SHTN1, CPED1, MRGBP, SCRN1, CDA, VAPB, MORF4L1, LOXL4, DUSP7, ARHGEF3, RSU1, CHMP2B, CCDC50, SLC9A1, PLAT, RAPGEF1, JAG1, RAD23A, STC1, TNPO1, PTP4A2, TIMP3, PTBP1, EIF2AK1, SLC39A6,
RNF115, TCF3, RAB12, GJA3, SDC1, PFKP, TBC1D9, DVL1P1, TMED5, IFNGR2, USP14, GTPBP6, E2F7, DVL1, RAI14, PDK1, ILDR2, IGFBP3, FRMD5, NET1, CORO1C, PANX1, GLUD1, KLHL4, DCBLD2,
B3GNT5, SLC37A3, PLPPR2, TERF2IP, YWHAZ, TSPAN9, EFHD2, MSANTD3, KIF5B, EPHB4, SAMD4A, CDCP1, STAC, RAB7A, UBE2S, CCDC47, BNIP3, PALLD, SPNS2, NRAS, PRNP, IRAK1, APPL1, EHF, DCAF7,
ZFP36L2, ABCB10, GNPDA1, TMCC3, ZBTB38, DESI2, NEGR1, DUSP22, TGM2, ANKRD52, VEGFA, DNAJC8, YWHAH, GMDS, SMURF2, OAT, LIF, TMOD3, GRB10, NFATC2, PRKAG2, HIF1A, ZCCHC2, TAF9, PDGFC,
CKS1B, NCS1, TRIP13, GLUD2, CRLF3, AREG, PRKCA, B4GALT5, TNIP1, MRPS6, CTDSPL, GCNT2, SERTAD2, NCAPG2, NDRG1, PABIR2, YWHAG, TSR1, SEPHS1, STK40, AFF4
